Organism: Mus musculus
Source: DoRothEA, low-confidence levels D and E
Confidence scale: A (highest, curated) to E (lowest, predicted from motifs or co-expression)

Confidence E, positive mode of regulation (270):
2310033P09Rik, 2310057M21Rik, 2310061I04Rik, 3110040N11Rik, A430005L14Rik, Abhd17c, Abt1, Acad10, Acad12, Adprs, Alkbh1, Alkbh4, Anapc2, Ankrd49, Arfgap2, Arhgef19, Arl16, Armc7, Asb6, Aste1, Atf6b, Atg4d, Bcs1l, Bivm, Blcap,
Brat1, Brd1, Casp2, Ccar2, Ccdc120, Ccdc142, Ccdc97, Cdan1, Cdca4, Cdk13, Chmp1a, Clk2, Cln3, Cmtr2, Cog2, Col4a1, Cops7b, Cox19, Cpox, Cpsf7, Cramp1, Crnkl1, Cstf1, Cxxc1, Cyb561d1,
Cyhr1, Cysrt1, Dalrd3, Dcaf15, Ddx55, Dffb, Dmap1, Dnal4, Dolpp1, Dpf2, Dtx2, Dusp28, Dvl2, E4f1, Edc3, Ehmt2, Endov, Ephb3, Erbb2, Ercc5, Ess2, Eya3, Fam222b, Fbxl6, Fbxo46,
Fcsk, Frs3, Fzr1, Gfod2, Gid8, Gigyf1, Gorab, Gpatch3, Gpn2, Grpel2, Gtf3c2, Gtf3c5, Hars2, Hdac3, Hdhd3, Hectd3, Hinfp, Hnrnpul2, Ing4, Ints14, Ip6k1, Iqcc, Kansl2, Kat14, Kif22,
Kmt5b, Lrrc14, LTO1, Lysmd4, Mbd1, Mcm7, Mcrs1, Med9, Mepce, Mettl18, Mettl25b, Mief2, Mks1, Mrfap1, Mrm2, Mrpl53, Msl2, Mterf1a, Mterf1b, Mthfsd, Nagpa, Naif1, Nat10, Ncoa5, Necap2,
Nelfa, Nelfb, Nfs1, Nfyc, Nme6, Nol9, Nr4a3, Nsun5, Nudcd3, Nudt16l1, Numa1, Pafah2, Pard6b, Pars2, Patz1, Pelp1, Pgap3, Phaf1, Pigc, Pih1d1, Pip4p1, Plagl2, Poc5, Polm, Prkrip1,
Prpf31, Prr3, Psme3ip1, Ptcd1, Pygo2, Rae1, Rbm22, Recql5, Retreg2, Retreg3, Rnf220, Rnf25, Rpusd2, Rtcb, Rwdd3, Rxrb, Scnm1, Scyl3, Sema4d, Setd4, Sh2b1, Sh3bp5l, Sirt3, Sirt7, Slc35h1,
Smarcd1, Smug1, Snip1, Snx15, Spata2, Srsf6, Sugp1, Supt5, Tada2a, Taf5, Taok2, Tarbp2, Tars2, Tbc1d13, Tbcc, Tepsin, Tfap4, Tgds, Them4, Timm29, Tjap1, Tmem177, Tmem186, Tmem203, Tmem216,
Tmem222, Tmem42, Tmem79, Tmub2, Tnk1, Toe1, Tom1, Tor2a, Tprn, Trafd1, Trappc4, Trim11, Trim13, Trmt2a, Trmt44, Tssk6, Ttc5, Tut1, Tysnd1, Ubn1, Ubtf, Unk, Usp19, Vma12, Vma22,
Vps11, Vps33a, Vps33b, Wdr33, Wdr53, Wrap53, Wrap73, Xkr8, Yae1d1, Zbtb3, Zc3h4, Zc3h8, Zc3hc1, Zfand2b, Zfp13, Zfp174, Zfp180, Zfp202, Zfp263, Zfp282, Zfp317, Zfp408, Zfp606, Zfp646, Zfp661,
Zfp691, Zfp7, Zfp740, Zfp746, Zfp764, Zfp764l1, Zfp768, Zfp78, Zfp786, Zfp830, Zfyve27, Zkscan2, Zkscan3, Zkscan4, Zkscan6, Znhit3, Zscan2, Zscan25, Zswim1, Zswim3

Transcription factor: Zfp212 (Zinc finger protein 212)
